Organism: Homo sapiens
Source: Harmonizome dataset GWASdb SNP-Phenotype Associations
Set type: phenotype
Association: gene-phenotype associations by manual GWAS curation
Measurement: genetic association by data aggregation from genome-wide association and other genetic association studies

Genes (20):
- VKORC1 (vitamin K epoxide reductase complex subunit 1)
- CYP2C9 (cytochrome P450 family 2 subfamily C member 9)
- STX4 (syntaxin 4)
- STX1B (syntaxin 1B)
- ZNF668 (zinc finger protein 668)
- PRSS8 (serine protease 8)
- KAT8 (lysine acetyltransferase 8)
- ZNF646 (zinc finger protein 646)
- BCKDK (branched chain keto acid dehydrogenase kinase)
- SETD1A (SET domain containing 1A, histone lysine methyltransferase)
- FUS (FUS DNA/RNA binding protein)
- PYDC1 (pyrin domain containing 1)
- ITGAL (integrin subunit alpha L)
- CYP4F2 (cytochrome P450 family 4 subfamily F member 2)
- ITGAM (integrin subunit alpha M)
- CACNA1C (calcium voltage-gated channel subunit alpha1 C)
- CDHR3 (cadherin related family member 3)
- CFL1P1 (cofilin 1 pseudogene 1)
- GRK5 (G protein-coupled receptor kinase 5)
- GGA3 (golgi associated, gamma adaptin ear containing, ARF binding protein 3)

Gene set: abnormality of acid-base homeostasis
An abnormality of the balance or maintenance of the balance of acids and bases in bodily fluids, resulting in an abnormal pH. (Human Phenotype Ontology, HP_0004360)
Link: http://jjwanglab.org/gwasdb/gwasdb2/gwasdb2/go_trait/HP:0004360
